blood vessel maturation
Mus musculus, Gene Ontology annotations

A developmental process, independent of morphogenetic (shape) change, that is required for a blood vessel to attain its fully functional state.

Identifier: GO:0001955
Parent terms: is a anatomical structure maturation; part of blood vessel development
Aspect: biological process
Evidence codes: IBA biological aspect of ancestor; IEA electronic annotation; IGI genetic interaction; IMP mutant phenotype; ISO sequence orthology; ISS sequence or structural similarity

Genes annotated directly (7):
- Ankrd17 (ankyrin repeat domain 17): acts upstream of or within, IMP PMID:19619540
- Cdh5 (cadherin 5): acts upstream of or within, IMP (results in maturation of arterial system) PMID:15855637; IMP (results in maturation of venous system) PMID:15855637
- Ddit3 (DNA-damage inducible transcript 3): involved in, IMP PMID:22265908
- Lyl1 (lymphoblastomic leukemia 1): involved in, ISS; IEA; ISO
- Mmp2 (matrix metallopeptidase 2): acts upstream of or within, IGI with Reck (results in maturation of arterial system) PMID:11747814; IGI with Reck (results in maturation of venous system) PMID:11747814
- Reck (reversion-inducing-cysteine-rich protein with kazal motifs): acts upstream of or within, IGI with Mmp2 (results in maturation of arterial system) PMID:11747814; IGI with Mmp2 (results in maturation of venous system) PMID:11747814; IMP (results in maturation of arterial system) PMID:11747814; IMP (results in maturation of venous system) PMID:11747814 | involved in, IBA
- S1pr1 (sphingosine-1-phosphate receptor 1): involved in, IMP PMID:11032855
